microRNA set: IgM immunoglobulin complex (GO:0071753)
Species: Homo sapiens
Database: miEAA, GO Annotations indirect mature

microRNAs (1):
- hsa-miR-335-5p
